antibiotic metabolic process
Macaca mulatta, Gene Ontology annotations

The chemical reactions and pathways involving an antibiotic, a substance produced by or derived from certain fungi, bacteria, and other organisms, that can destroy or inhibit the growth of other microorganisms.

Identifier: GO:0016999
Synonyms: antibiotic metabolism
Parent terms: is a metabolic process
Aspect: biological process
Evidence codes: IEA electronic annotation; ISS sequence or structural similarity

Genes annotated directly (1):
- DPEP1 (dipeptidase 1): involved in, IEA; ISS
